Duck hepatitis B virus white Shanghai duck/S31: curated Gene Ontology annotations
Source: UniProt-GOA
Evidence codes: ISS sequence or structural similarity

host cell cytoplasm (cellular component, GO:0030430)
- C (Capsid protein): located in, ISS
